Transcription factor: BSX (brain specific homeobox)
Species: Homo sapiens
Database: ChEA3 tissue library, fibroblast
Content: genes co-expressed with the factor in samples of this tissue

Co-expressed genes (300):
AC005777.3, RP11-157B13.13, RP11-157B13.3, IGKV1OR2-6, TRAV11, CTD-2526A2.5, RP11-90P16.2, TRDJ3, RP1-249C1.1, RP11-448N3.1, RP11-27G13.5, SLC2A13P1, OR1M4P, LL22NC03-75A1.9, SMCO4P1, RP11-490D19.11, TRDJ2, ZYXP1, RP11-461O14.3, RBMY2CP, RBMY2DP, IGHVII-1-1, USP9YP27, RP11-359P18.5, AC099799.1,
RP11-24P24.1, CTD-2151A2.2, MTND6P1, AC006335.6, CTD-3093B17.2, ART2BP, RP11-15D14.1, ARAFP2, DEFB117, RP5-1014O16.10, RP11-700E23.3, OR51A2, DNAJC19P4, TRAJ59, RP11-167P23.4, IGHV3OR16-10, RP11-21I4.4, LARP7P1, RP11-140I16.2, RP11-161P17.2, OR52J2P, RP11-358N4.5, RP13-34L8.8, AL591704.7, CTD-2579N5.4,
TSPY22P, RP11-404F10.5, RP11-443C10.3, RP11-528A4.3, AC010086.5, NDUFS5P6, AF254982.2, RP11-433B3.1, IGHV8-51-1, RP5-859I17.2, RP4-562D20.2, RP11-321E2.11, RP11-63N3.2, OR4X7P, RP11-424E7.5, HSFY7P, HSFY8P, HSFY6P, RP11-95P2.4, GPM6BP1, GPM6BP2, USP9YP35, AC007742.3, ELOCP26, RP11-1217F2.20,
BTG4P1, IGHJ3P, IGHV7-27, TRBV6-3, OR8I4P, AC009892.5, PNPLA4P1, IGKV2OR2-7, IGKV2OR2-7D, TRIM60P8Y, TRAPPC2P9, XKRY, IGHVIII-25-1, IGHV1-67, XKRYP4, XKRYP5, RPL37P21, IGHVII-67-1, IGKV3-25, RPEP5, COL11A2P1, AC009491.2, RBMY2AP, RP5-837O21.8, CTC-281M20.3,
AC006133.3, USP9YP23, AC010518.2, RP11-275O4.4, IGKV2OR2-1, IGHVII-49-1, TRIM60P5Y, USP9YP16, MTND3P3, CTD-2151L9.2, AC005626.3, TRBJ1-5, IGHJ2P, IGHVII-26-2, IGHVII-33-1, IGLV3-30, RP11-163I18.2, MTND3P24, AC006160.8, AP000567.27, RP5-1051D14.2, RP11-408E5.8, GU182353.5, GU182355.5, ELOCP12,
ELOCP6, RP11-812E19.13, PGBD4P5, OR4C50P, RP5-891H21.1, RAB9AP2, RAB9AP5, RPL39P31, IGLJ7, RP11-492L8.1, OR5BQ1P, IGHD2OR15-2A, IGHD2OR15-2B, RP11-475F14.1, IGKV2D-10, CTB-83J4.3, SNRPFP3, RP11-432M8.20, CYP3A54P, GU182351.11, IGHVII-53-1, IGHV1OR16-4, MTCO1P56, RP11-139F9.1, RP11-344N17.13,
RP11-42I10.3, RP11-790L1.3, RP11-812E19.12, YWHAEP2, CDY12P, CDY13P, RP11-762J3.1, AC005042.1, AC006499.9, AC007322.5, AC008622.1, AC008641.1, AC008746.10, AC010154.2, AC010518.3, AC011380.1, AC012363.1, AC015818.6, AC016734.1, AC017019.1, AC018902.1, AC022210.1, AC026449.1, AC055866.1, AC063956.1,
AC063956.2, AC069499.1, AC073130.2, AC087499.8, AC098784.1, AC104581.1, AC105009.1, AL135842.1, AL138751.1, AL158839.1, AL162426.1, AL356135.1, AP001888.1, CH17-184J24.3, CH17-184J24.4, CH17-184J24.5, CH17-212P11.6, CH17-220P3.1, CH17-220P3.2, CH17-220P3.3, CR759815.1, CR847794.1, CT476828.1, CT476828.10, CT476828.12,
CT476828.13, CT476828.14, CT476828.15, CT476828.16, CT476828.17, CT476828.18, CT476828.19, CT476828.2, CT476828.23, CT476828.24, CT476828.25, CT476828.3, CT476828.4, CT476828.6, CT476828.7, CT476828.8, CT476828.9, CTD-2057D4.2, CTD-3216D2.4, CYP3A137P, DASS-397D15.4, DASS-397D15.5, DEFA1B, DUX4L12, FAM197Y1P,
GS1-388B5.8, GU182339.6, GU182343.5, GU182352.6, GU182354.3, GU182354.5, GU182358.3, HCG19P, HLA-N, IGHD1-1, IGHD1-14, IGHD1-20, IGHD1-26, IGHD1-7, IGHD1OR15-1A, IGHD1OR15-1B, IGHD2-15, IGHD2-2, IGHD2-21, IGHD2-8, IGHD3-10, IGHD3-16, IGHD3-22, IGHD3-3, IGHD3-9,
IGHD3OR15-3A, IGHD3OR15-3B, IGHD4-11, IGHD4-17, IGHD4-23, IGHD4-4, IGHD4OR15-4A, IGHD4OR15-4B, IGHD5-12, IGHD5-18, IGHD5-24, IGHD5-5, IGHD5OR15-5A, IGHD5OR15-5B, IGHD6-13, IGHD6-19, IGHD6-25, IGHD6-6, IGHD7-27, IGHJ1, IGHJ1P, IGHJ2, IGHJ6, IGHV1-14, IGHV1OR16-2,
IGHV3-37, IGHV3-52, IGHV3-54, IGHV3-65, IGHVII-62-1, IGHVII-65-1, IGHVIII-11-1, IGHVIII-22-2, IGHVIII-5-2, IGKV2-36, IGKV2-38, IGKV2-4, IGKV3-34, KB-1582A10.2, KRT18P53, KRTAP19-11P, MAS1LP1, MICG, MRPS5P3, MTND1P1, NMTRS-TGA3-1, OR2AQ1P, OR2T7, PRR20FP, RBMY2YP
